# positive regulation of pigment cell differentiation

Organism: Rattus norvegicus
Source: Gene Ontology annotations
Aspect: biological process
Evidence codes: IEA electronic annotation; ISO sequence orthology; ISS sequence or structural similarity

Any process that activates or increases the frequency, rate or extent of pigment cell differentiation.

Genes annotated directly (2):
- Bloc1s5 (biogenesis of lysosomal organelles complex 1 subunit 5): involved in, ISO
- Bloc1s6 (biogenesis of lysosomal organelles complex 1 subunit 6): involved in, ISS; IEA

Further genes annotated to more specific terms (5):
Zeb2, Kitlg, Adamts9, Adamts20, Bcl2

Identifier: GO:0050942
Synonyms: up regulation of pigment cell differentiation; up-regulation of pigment cell differentiation; upregulation of pigment cell differentiation
Parent terms: is a positive regulation of cell differentiation; is a positive regulation of developmental pigmentation; is a regulation of pigment cell differentiation
Regulates: positively regulates pigment cell differentiation
Child terms with annotated genes: positive regulation of melanocyte differentiation (5)
